GO term: cytoskeleton-nuclear membrane anchor activity
Species: Sus scrofa
Database: Gene Ontology annotations
Description: The binding activity of a molecule that brings together a cytoskeletal protein or protein complex and a nuclear membrane lipid or membrane-associated protein, in order to maintain the localization of the cytoskeleton at a specific location of the nuclear membrane.
Identifier: GO:0140444
Synonyms: cytoskeletal protein-nuclear membrane adaptor activity; cytoskeletal protein-nuclear membrane anchor activity; cytoskeleton nuclear membrane anchor activity; nuclear membrane-cytoskeleton anchor activity
Parent terms: is a protein-membrane adaptor activity
Aspect: molecular function
Evidence codes: IBA biological aspect of ancestor; IEA electronic annotation

Genes annotated directly (5):
- AKAP6 (A-kinase anchoring protein 6): enables, IBA
- A0A5G2R996: enables, IBA
- SYNE2 (spectrin repeat containing nuclear envelope protein 2): enables, IBA; IEA
- SYNE3 (spectrin repeat containing nuclear envelope family member 3): enables, IEA
- SUN1 (Sad1 and UNC84 domain containing 1): enables, IEA
